Organism: Homo sapiens
Source: miEAA, miRWalk GO mature

microRNAs (33):
- hsa-let-7c-5p
- hsa-miR-101-3p
- hsa-miR-124-3p
- hsa-miR-125b-5p
- hsa-miR-145-5p
- hsa-miR-149-5p
- hsa-miR-192-5p
- hsa-miR-196a-5p
- hsa-miR-204-5p
- hsa-miR-215-5p
- hsa-miR-218-5p
- hsa-miR-221-3p
- hsa-miR-24-3p
- hsa-miR-26a-5p
- hsa-miR-26b-5p
- hsa-miR-29a-3p
- hsa-miR-30b-5p
- hsa-mir-31
- hsa-miR-31-5p
- hsa-miR-324-5p
- hsa-miR-326
- hsa-miR-331-3p
- hsa-miR-335-5p
- hsa-miR-338-3p
- hsa-miR-374b-5p
- hsa-miR-375-3p
- hsa-miR-628-3p
- hsa-miR-7-5p
- hsa-miR-744-5p
- hsa-miR-92a-3p
- hsa-miR-940
- hsa-miR-96-5p
- hsa-miR-98-5p

microRNA set: GO0042813 wnt activated receptor activity
